# primary autosomal recessive microcephaly 12

Organism: Rattus norvegicus
Source: Alliance of Genome Resources disease annotations
Evidence codes: IEA electronic annotation

A primary autosomal recessive microcephaly that has material basis in homozygous or compound heterozygous mutation in the CDK6 gene on chromosome 7q21.

Associated genes (1):
- Cdk6 (cyclin-dependent kinase 6): implicated via orthology, IEA based on CDK6 (Hsa)

Identifier: DOID:0070284
Synonyms: CDK6-related condition; MCPH12
Parent terms: is a autosomal recessive primary microcephaly
